Organism: Drosophila melanogaster
Source: FlyEnrichr library GO Biological Process GeneRIF Predicted zscore
Set type: genes predicted for the term from their co-expression with genes already linked to it

Genes (144):
14-3-3zeta, 2mit, 5-HT1A, 5-HT2B, 5-HT7, Ace, Actbeta, Ae2, AGO1, Alk, alphaSnap, aPKC, Aplip1, Appl, AstC-R1, Atpalpha, bchs, bdl, beat-Ia, brp, Cadps, CaMKII, CASK, Cds, chn,
cmpy, comt, Cow, cpo, cpx, CRMP, Csas, Csp, csw, ctp, Dap160, Ddc, Dh44-R1, dlg1, dnc, Dop1R1, Dop1R2, DopEcR, Drep3, Dscam2, eIF4EHP, elav, ey, eys, FMRFaR,
fred, futsch, fwe, Gad1, Galphao, Galphaq, Gfrl, Ggamma1, hook, Hs3st-A, Hs3st-B, inaE, jeb, Kap3, Klp64D, Klp68D, lap, Lar, Lis-1, List, Lrp4, Lrrk, mei-P26, mGluR, miple1,
Nep3, Nf1, ninaB, Nlg2, Nlg3, norpA, Nrx-1, nSyb, nwk, Oamb, Octalpha2R, pan, Pde6, Pdfr, pHCl-1, Pka-C1, Plc21C, pre-mod(mdg4)-AD, ps, Pur-alpha, Pvf3, qvr, Rab3, RabX4, Rbfox1,
Rbp, rdgB, rg, Rh7, RhoGAPp190, robo3, Rop, rut, Scgbeta, Schip1, Sema1a, sgg, Sh, Shal, shep, shi, side, Sik2, slgA, Snap25, sNPF, sns, stmA, Syn, Synj,
Syt1, Syt4, Tace, tau, Ten-a, ths, TkR86C, TkR99D, Tob, tow, toy, Tusp, unc-104, unc-13, unc79, Vha100-1, wit, wrd, Zyx

Gene list: synaptic vesicle cycle (GO:0099504)
